Organism: Homo sapiens
Source: Enrichr library Rummagene transcription factors
Set type: gene sets mined from supplementary tables of open-access papers
Resource: https://rummagene.com/

Genes (16):
- CGB1 (chorionic gonadotropin subunit beta 1)
- PRKCSH (PRKCSH beta subunit of glucosidase II)
- CGB8 (chorionic gonadotropin subunit beta 8)
- CADM4 (cell adhesion molecule 4)
- CGB5 (chorionic gonadotropin subunit beta 5)
- ZNF507 (zinc finger protein 507)
- FBXO46 (F-box protein 46)
- CGB7 (chorionic gonadotropin subunit beta 7)
- CGB3 (chorionic gonadotropin subunit beta 3)
- NR2C2AP (nuclear receptor 2C2 associated protein)
- PLPPR2 (phospholipid phosphatase related 2)
- CCDC159 (coiled-coil domain containing 159)
- CGB2 (chorionic gonadotropin subunit beta 2)
- LHB (luteinizing hormone subunit beta)
- GRAMD1A (GRAM domain containing 1A)
- ZNF878 (zinc finger protein 878)

Gene list: PMC10361959-41419 2023 5985 MOESM1 ESM.pdf-1523-ZNF14 ZNF14
Study: PMC10361959
